sterol O-acyltransferase activity
Bos taurus, Gene Ontology annotations

Catalysis of the reaction: a long-chain fatty acyl-CoA + a sterol = a sterol ester + CoA.

Identifier: GO:0004772
Parent terms: is a acyltransferase activity, transferring groups other than amino-acyl groups
Child terms with annotated genes: cholesterol O-acyltransferase activity (3)
Aspect: molecular function
Evidence codes: IEA electronic annotation

Genes annotated directly (2):
- SOAT1 (sterol O-acyltransferase 1): enables, IEA
- SOAT2 (sterol O-acyltransferase 2): enables, IEA

Further genes annotated to more specific terms (1):
- ACAT1 (acetyl-CoA acetyltransferase 1)
